ZNF138 (zinc finger protein 138)
Homo sapiens, ChEA3 tissue library, pancreas

Content: genes co-expressed with the factor in samples of this tissue

Co-expressed genes (300):
STAMBP, ZNF230, PPP1CC, HSPD1P1, SYNJ2BP-COX16, SMKR1, TRDMT1, SMURF2P1, ZNF92, HSPD1P7, ZNF680, MMADHC, ASTE1, C1GALT1C1L, CAMKMT, AC007318.5, EFCAB10, THAP10, LTV1, ZNF595, SF3A3, KLHL27, CTC-287O8.1, HSP90AA2P, AC002069.6,
RP11-484L7.1, MRPL44, UBLCP1, EEF1A1P30, RP11-146N23.1, CTD-2116N17.1, RP11-3D23.1, DBF4P1, HSPA8P11, ZC3H15, RPS7P15, RP4-814D15.2, ACTG1P18, RP11-151F5.2, RP11-432B6.3, DIPK1A, RP11-62E14.2, RPL26P19, NPM1P32, RAB28, EEF1A1P29, PAICSP4, TRAPPC13, NPM1P10, NIFKP6,
AC010468.1, FTH1P20, MRPL1, RPS6P22, FAM220A, GUF1, RPL7AP14, UMAD1, BP-2171C21.6, RPL29P33, RP11-117N2.2, AC009362.2, RPL23AP31, RP11-432N13.2, KIAA1586, PDSS2, RP5-1021I20.4, RPL21P71, MTERF1, SLC10A1, RP11-439L8.2, RPL7P51, MSTN, RPS4XP18, NPM1P27,
RP11-254A17.1, TAS1R1, RPS27AP2, HES7, ZNF107, RPL21P107, ATP5F1CP1, ACTG1P19, PABPC1P2, RP3-522P13.1, RP11-220D10.1, RP11-212P7.1, RPL21P33, RPL7P58, SRFBP1, RPL7P23, RP11-444J21.2, RPL7P48, EEF1A1P5, RP11-302B13.5, CTB-1048E9.7, RPL23AP77, RPS27AP1, STPG2, CYP11A1,
RP11-9D8.1, ZNF676, HIGD1AP14, RPL21P103, RPL7P50, EEF1A1P14, RPL23AP38, SHLD2P3, HNRNPA1P69, ZNF728, ACSM6, RPL21P75, RP4-604A21.1, TCP1P1, RPS26P3, RP11-81H14.3, NFYAP1, C6orf163, CTD-2015H6.2, ZNF43, ZNF208, RPS23P1, LRRC40, RPL21P2, STYX,
KRABD4, SKP1P1, CDC23, CNOT7P2, NPM1P46, RP11-11C20.1, RPL23AP73, RP11-175B9.3, PDLIM1P1, HNRNPA1P35, RPL21P42, RPS27P14, PCGF6, HNRNPCP6, MED21, RPL23AP52, HNRNPCL1, SNX4, RP11-69M1.3, RPL23AP61, RPL7P26, AC078899.1, CTB-50E14.5, RPL21P104, RP11-490K7.1,
RPL23AP18, ADH5P4, RP11-953B20.2, RPL21P136, SINHCAFP1, OR8B7P, IPO7P1, EEF1A1P42, TFAMP1, RP11-336N8.3, AC013429.4, HNRNPA1P72, ST13P21, RP11-204C16.4, NDUFAF7, COPS2, ERCC8, RPL21P110, CENPQ, TPT1P6, RPL7P33, ZNF355P, RPL21P129, DTWD2, RPL7P16,
NIFKP2, RP11-372K20.1, RP11-405A12.1, TOMM20P4, RPL12P1, ZNF737, RPL21P106, RPL21P47, ICE1, HNRNPA1P57, SNX27, PHAX, AC006445.7, RPL21P66, NDUFAF4, HNRNPCP10, GRPEL2, RP11-73B8.1, METTL15P3, RP11-569A2.2, RP11-88E18.1, RPL3P7, ZNF679, MAGOH2P, PRELID3BP10,
CTD-2571L23.9, RP11-366M4.1, RP11-959F10.5, RP3-472M2.2, RP11-341D18.6, BZW1P1, EMILIN3, ADH5P2, EEF1A1P8, CTD-2122P11.1, CLIC1P1, CTD-2272G21.2, ZNF725P, SPRTN, AC007238.1, ADH5P3, RP11-58A17.2, HSPD1P8, RPL7P1, CTD-2290P7.1, GPATCH11P1, RP11-361A23.2, RPL23AP78, TNPO1P3, TOMM20P1,
SUZ12, RPL7P59, RP11-229M1.2, RP11-182N22.7, RP11-262D11.2, HSP90B3P, KLHL2P1, HNRNPA1P66, RPS3AP49, CHCHD3P3, RPL23AP3, BTBD10P2, RPL21P131, RP11-101E19.8, RPL21P134, CEP170P1, RPL3P5, CTB-1I21.2, RBMXP1, SLC25A15P2, COPS4, PIGPP3, RWDD4, RP11-1082L8.1, ZNF735,
ZNF736P6Y, PIGPP2, YWHAZP7, RP5-837M10.1, RPL35P9, EEF1A1P25, ZNF736P5Y, SPHAR, RP11-365D23.4, TBC1D7, RP11-760D2.4, IFNGR2, RPL7P7, RP11-10F11.2, AC005251.3, SMIM8, AC083873.4, FAM220BP, ZNF678, RP11-32B5.2, FAM8A3P, RP11-162I7.2, UBE2CP1, SLC25A6P3, PRIMPOL,
PDE7B, RP11-58H15.3, RP11-293D9.2, RAP1AP, RPL7P19, AC092155.1, RPL7P45, RP11-791G16.4, RP11-57B24.2, RP11-1042B17.1, RP5-1053E7.3, RPL21P109, CTD-2119L1.1, AC027612.1, RP1-319M7.2, RP11-47G4.1, RP11-423F24.3, RPL29P22, HNRNPA1P22, PTTG1P1, YWHAEP5, YBX1P3, RP11-5P22.1, FCF1P5, ELK2BP
